Cell type: Macrophage, Lymph, Follicular lymphoma
Species: Homo sapiens
Database: CellMarker 2.0
Cell Ontology: CL:0000235
Papers: Progression of Disease Within 24 Months in Follicular Lymphoma Is Associated With Reduced Intratumoral Immune Infiltration. Journal of clinical oncology : official journal of the American Society of 2019 (PMID 31461379)
Tissue: Lymph
Condition: Follicular lymphoma

Marker genes (1):
- CD68 (CD68 molecule): experiment (PMID 31461379)
